Cell type: Resting memory B cell, Kidney
Species: Homo sapiens
Database: CellMarker 2.0
Papers: T-bet+CD27+CD21- B cells poised for plasma cell differentiation during antibody-mediated rejection of kidney transplants. JCI insight 2021 (PMID 34032636)
Tissue: Kidney
Condition: normal

Marker genes (2):
- CD27 (CD27 molecule): experiment (PMID 34032636)
- CR2 (complement C3d receptor 2): reported as CD21; experiment (PMID 34032636)
